# lipid droplet formation

Organism: Candida dubliniensis CD36
Source: Gene Ontology annotations
Aspect: biological process
Evidence codes: IEA electronic annotation

A process that results in the assembly, arrangement of constituent parts of a lipid droplet.

Genes annotated directly (2):
- ARE2 (sterol acyltransferase): acts upstream of or within, IEA
- LRO1 (phospholipid:diacylglycerol acyltransferase): acts upstream of or within, IEA

Identifier: GO:0140042
Synonyms: adiposome formation; lipid body formation; lipid particle formation
Parent terms: is a lipid droplet organization; is a membraneless organelle assembly; part of lipid storage
